Global glomerulosclerosis
Homo sapiens, Human Phenotype Ontology gene annotations

Obliteration of the glomerular capillary lumen by increased collagenous matrix, with or without hyalinosis or foam cells. Sclerosis involves 100% of the glomerular tuft. Relative to other patent glomeruli in the sample, glomerular size is preserved, or increased/decreased by no more than 50%.

Identifier: HP:0004737
Parent terms: is a Glomerular sclerosis

Genes with this phenotype in their diseases (4):
- BSND (barttin CLCNK type accessory subunit beta): Bartter disease type 4A (OMIM:602522)
- NAA10 (N-alpha-acetyltransferase 10, NatA catalytic subunit): Ogden syndrome (OMIM:300855, 1/8)
- PSKH1 (protein serine kinase H1): cholestasis, progressive familial intrahepatic, 13 (OMIM:620962, 1/1)
- WDR19 (WD repeat domain 19): nephronophthisis 13 (OMIM:614377, 2/2); Senior-Loken syndrome 8 (OMIM:616307, 1/1)
